Disease: exudative vitreoretinopathy 5
Species: Rattus norvegicus
Database: Alliance of Genome Resources disease annotations
Description: An exudative vitreoretinopathy that has material basis in heterozygous mutation in the TSPAN12 gene on chromosome 7q31.31.
Identifier: DOID:0111408
Synonyms: EVR5
Parent terms: is a exudative vitreoretinopathy; is a autosomal dominant disease
Evidence codes: IEA electronic annotation

Associated genes (1):
- Tspan12 (tetraspanin 12): implicated via orthology, IEA based on TSPAN12 (Hsa)
